Vacuolation (MPATH:825)
Mus musculus, Enrichr library KOMP2 Mouse Phenotypes 2022

Set type: genes associated with a phenotype
Resource: https://www.mousephenotype.org/

Genes (12):
- Acad10 (acyl-Coenzyme A dehydrogenase family, member 10)
- G2e3 (G2/M-phase specific E3 ubiquitin ligase)
- Gls2 (glutaminase 2 (liver, mitochondrial))
- Klhl12 (kelch-like 12)
- L2hgdh (L-2-hydroxyglutarate dehydrogenase)
- Phka1 (phosphorylase kinase alpha 1)
- Rab39b (RAB39B, member RAS oncogene family)
- Rnf10 (ring finger protein 10)
- Sacs (sacsin)
- Sgsh (N-sulfoglucosamine sulfohydrolase (sulfamidase))
- Smpdl3a (sphingomyelin phosphodiesterase, acid-like 3A)
- Vps13b (vacuolar protein sorting 13B)
